Relations of Homo sapiens DLGAP3 in curated interaction databases, through Pathway Commons

DLGAP3 interacts with ABL1 (IntAct) [PMID 17474147]; CAND1 (IntAct/BioGRID) [PMID 21145461]; CDC25A (BioGRID) [PMID 28675297]; CFTR (IntAct) [PMID 26618866]; COPS5 (IntAct/BioGRID) [PMID 21145461]; CRK (IntAct) [PMID 17474147]; CUL1 (IntAct/BioGRID) [PMID 21145461]; CUL3 (IntAct/BioGRID) [PMID 21145461]; CUL4B (IntAct/BioGRID) [PMID 21145461]; DLG1 (HPRD) [PMID 9115257]; DLG2 (IntAct/BioGRID) [PMID 32296183]; DLG3 (HPRD) [PMID 9115257]; DLG4 (IntAct/BioGRID) [PMID 9115257, 21653829]; DLGAP1 (HPRD) [PMID 9115257]; DUSP14 (BioGRID) [PMID 28675297]; DUSP5 (BioGRID) [PMID 28675297]; FHIP1B (IntAct) [PMID 34882091]; FYN (IntAct) [PMID 17474147]; GOLGA2 (IntAct/BioGRID) [PMID 32296183]; GRB2 (IntAct) [PMID 17474147]; KANK2 (IntAct/BioGRID) [PMID 32296183]; KRTAP1-3 (IntAct/BioGRID) [PMID 32296183]; KRTAP5-2 (IntAct/BioGRID) [PMID 32296183]; MAGEA6 (IntAct/BioGRID) [PMID 32296183]; MAGI2 (IntAct/BioGRID) [PMID 32296183].
DLGAP3 interacts with NCK1 (IntAct) [PMID 17474147]; PIK3R1 (IntAct) [PMID 17474147]; PLCG1 (IntAct) [PMID 17474147]; PTK2 (HPRD) [PMID 16202977]; PTK2B (HPRD) [PMID 16202977]; PTPN3 (BioGRID) [PMID 28675297]; RNF4 (BioGRID) [PMID 29180619]; SHANK2 (BioGRID) [PMID 10527873]; SHANK3 (IntAct/BioGRID) [PMID 10527873, 21653829]; SRC (IntAct) [PMID 17474147].